Gene-disease associations from all sources, text mining included, DisGeNET
Organism: Homo sapiens
Each line gives the genes, then the name.

COL2A1 -> Absent styloid process of ulna
RPL26 -> Absent thumb, bilateral
ATP7A, GLI3, LMBR1 -> Absent tibia
EFTUD2 -> Absent tragus
MOCS1 -> Absent urinary urothione
COL2A1 -> Absent vertebral body mineralization
MYO7A, USH1C -> Absent vestibular function
FUCA1, CDK13 -> Absent/hypoplastic coccyx
NME8 -> Absent/shortened outer dynein arms
SLC22A3, OCTN3 -> Abuse of synthetic cathinone
CLDN1 -> Acalculous Cholecystitis
SOX9, SOX9-AS1, RUNX2, CD6 -> Acampomelic Campomelic Dysplasia
CRYGC, CRYGEP -> Acanthocheilonemiasis
APOB, ANGPTL3 -> Acanthocytosis With Hypobetalipoproteinemia
ATP2A2 -> Acantholytic Dyskeratotic Epidermal Nevus
MPO, VIM -> Acantholytic squamous cell carcinoma
FGF7, FGFR3, FGFR2, KRT10, PTCH1 -> Acanthoma
FGF7 -> Acanthoma, Clear Cell
HGF, HRAS, MDM2 -> Acanthomatous ameloblastoma
CDK2, CDKN2A, ERBB3, SRC -> Acanthosis palmaris
CAT -> Acatalasemia Japanese type
CAT -> Acatalasemia Swiss type
CAT, HP, TALDO1 -> Acatalasia
CALCR, CALR, SLC6A8 -> Accelerated Idioventricular Rhythm
CYP11B1, TRPS1 -> Accelerated bone age after puberty
FLNA, FLNB -> Accessory carpal bones
SLC25A10 -> Accessory hepatic duct
ATRX -> Accessory scrotum
PIK3CA -> Accessory skeletal muscle
TYMS, PYCARD, OPN4 -> Accommodation phosphene disorder
MYO5A, RAB27A -> Accumulation of melanosomes in melanocytes
CRYAB -> Accumulation of muscle fiber desmin
SUN5, PMFBP1, BRDT, TSGA10, SPATA6 -> Acephalic spermatozoa
COL2A1, EVC, WDR60, DYNC2H1, EVC2 -> Acetabular spurs
ACACA -> Acetyl-CoA: carboxylase deficiency
LMBR1, TBX5 -> Acheiropodia
MIR363 -> Achilles tendinitis
KCNQ1, TFF1, MCOLN1, IL1B, SLC4A2 -> Achlorhydria
SLC26A2, COL2A1, TRIP11, DOCK11 -> Achondrogenesis
TRIP11 -> Achondrogenesis type 1A
